Organism: Homo sapiens
Source: Enrichr library GeDiPNet 2023
Set type: genes associated with a disease
Resource: http://gedipnet.bicnirrh.res.in/

Genes (95):
- DTNA (dystrobrevin alpha)
- NCAM1 (neural cell adhesion molecule 1)
- EDN1 (endothelin 1)
- PPP3R1 (protein phosphatase 3 regulatory subunit B, alpha)
- CACNA1D (calcium voltage-gated channel subunit alpha1 D)
- ACTA1 (actin alpha 1, skeletal muscle)
- POLG2 (DNA polymerase gamma 2, accessory subunit)
- NONO (non-POU domain containing octamer binding)
- MT-TV (mitochondrially encoded tRNA valine)
- POMT1 (protein O-mannosyltransferase 1)
- HADHA (hydroxyacyl-CoA dehydrogenase trifunctional multienzyme complex subunit alpha)
- MT-TS2 (mitochondrially encoded tRNA serine 2 (AGU/C))
- EPG5 (ectopic P-granules 5 autophagy tethering factor)
- MAP2K1 (mitogen-activated protein kinase kinase 1)
- MT-TQ (mitochondrially encoded tRNA glutamine)
- GYS1 (glycogen synthase 1)
- BIN1 (bridging integrator 1)
- COQ9 (coenzyme Q9)
- CCDC28B (coiled-coil domain containing 28B)
- KCNJ5 (potassium inwardly rectifying channel subfamily J member 5)
- MT-ND1 (mitochondrially encoded NADH dehydrogenase 1)
- RIT1 (Ras like without CAAX 1)
- SDHA (succinate dehydrogenase complex flavoprotein subunit A)
- MT-ND5 (mitochondrially encoded NADH dehydrogenase 5)
- GLRX5 (glutaredoxin 5)
- ZMPSTE24 (zinc metallopeptidase STE24)
- TNNI3 (troponin I3, cardiac type)
- SPEG (striated muscle enriched protein kinase)
- LMNA (lamin A/C)
- BBS1 (Bardet-Biedl syndrome 1)
- AGT (angiotensinogen)
- CMA1 (chymase 1)
- PLN (phospholamban)
- ATP6AP2 (ATPase H+ transporting accessory protein 2)
- SLC25A24 (solute carrier family 25 member 24)
- TWNK (twinkle mtDNA helicase)
- MYBPC3 (myosin binding protein C3)
- PPP3CA (protein phosphatase 3 catalytic subunit alpha)
- MYC (MYC proto-oncogene, bHLH transcription factor)
- ACE (angiotensin I converting enzyme)
- WDR35 (WD repeat domain 35)
- ABCA1 (ATP binding cassette subfamily A member 1)
- COL1A1 (collagen type I alpha 1 chain)
- NEBL (nebulette)
- SDHAF1 (succinate dehydrogenase complex assembly factor 1)
- RRM2B (ribonucleotide reductase regulatory TP53 inducible subunit M2B)
- AIP (AHR interacting HSP90 co-chaperone)
- COQ7 (coenzyme Q7, hydroxylase)
- POLG (DNA polymerase gamma, catalytic subunit)
- MYL2 (myosin light chain 2)
- NEXN (nexilin F-actin binding protein)
- TTN (titin)
- RPS6KB1 (ribosomal protein S6 kinase B1)
- MT-TF (mitochondrially encoded tRNA phenylalanine)
- AHR (aryl hydrocarbon receptor)
- GDF15 (growth differentiation factor 15)
- MT-TW (mitochondrially encoded tRNA tryptophan)
- SLC25A4 (solute carrier family 25 member 4)
- HSD11B2 (hydroxysteroid 11-beta dehydrogenase 2)
- FN1 (fibronectin 1)
- CHST3 (carbohydrate sulfotransferase 3)
- HADHB (hydroxyacyl-CoA dehydrogenase trifunctional multienzyme complex subunit beta)
- FKRP (fukutin related protein)
- SDHD (succinate dehydrogenase complex subunit D)
- HBEGF (heparin binding EGF like growth factor)
- STK11 (serine/threonine kinase 11)
- CKM (creatine kinase, M-type)
- NPPA (natriuretic peptide A)
- MT-TK (mitochondrially encoded tRNA lysine)
- MT-CO1 (mitochondrially encoded cytochrome c oxidase I)
- SMAD3 (SMAD family member 3)
- MT-ND6 (mitochondrially encoded NADH dehydrogenase 6)
- RYR1 (ryanodine receptor 1)
- REN (renin)
- ADRB3 (adrenoceptor beta 3)
- COL3A1 (collagen type III alpha 1 chain)
- GLA (galactosidase alpha)
- MTOR (mechanistic target of rapamycin kinase)
- CKB (creatine kinase B)
- B3GAT3 (beta-1,3-glucuronyltransferase 3)
- MYL3 (myosin light chain 3)
- MT-TL1 (mitochondrially encoded tRNA leucine 1 (UUA/G))
- SDHB (succinate dehydrogenase complex iron sulfur subunit B)
- MT-TC (mitochondrially encoded tRNA cysteine)
- MT-TS1 (mitochondrially encoded tRNA serine 1 (UCN))
- C1QBP (complement C1q binding protein)
- GAA (alpha glucosidase)
- MT-CYB (mitochondrially encoded cytochrome b)
- MYH7 (myosin heavy chain 7)
- CTNNB1 (catenin beta 1)
- AGTR2 (angiotensin II receptor type 2)
- MT-CO2 (mitochondrially encoded cytochrome c oxidase II)
- MT-CO3 (mitochondrially encoded cytochrome c oxidase III)
- JPH2 (junctophilin 2)
- MYOZ2 (myozenin 2)

Set: Left Ventricular Hypertrophy
